Organism: Mus musculus
Source: Enrichr library Allen Brain Atlas
Set type: genes expressed above or below the brain average in a brain structure
Resource: http://www.brain-map.org/

Up-regulated or higher (301):
A2m, Aass, Abcd3, Ablim1, Acot2, Acsbg1, Adgrg6, Aff1, Akt2, Alpk2, Als2, Ano6, Dao, Aph1b, Appl2, Aqp4, Arap1, Arhgap31, Arhgap5, Asph, Astn2, Atp2a3, B3galnt2, B3gnt5, Bcar1,
Btg1, C11ORF70, C1ORF21, C2ORF54, C3ORF58, Calhm2, Card6, Casq2, Catsper1, Cbll1, Cbln1, Cbln3, Ccdc116, Ccdc17, Ccdc28b, CCL3L3, Cdc42ep4, Cdh15, Cdh22, Cdkn1b, Cep295nl, Cep72, Cep76, Chd7, Chml,
Chn2, Chst8, Cnksr3, Col18a1, Coro2b, Coxfa4l2, Creg1, Crtam, Cthrc1, Cxcl14, Cxcr1, Cyth3, Dcaf6, Dck, Cr2, Dgkd, Dipk1c, Dkk4, Dnajc3, Dnali1, Dnhd1, Dusp10, Dusp5, Dyrk2, Dytn,
Ebf1, Ebf2, Efhb, En2, Erc1, Exph5, Fam107a, Fam107b, Fam117a, Fam78b, Fanci, Far2, Fem1c, Fgd3, Fgf7, Fnip2, Foxk2, Foxp4, Fshr, G6pdx, Galnt13, Gdf10, Gdpd1, Gen1, Git2,
Gli1, Gm2a, Gna13, Gng13, Gphb5, Gpr180, Gpr37l1, Gpr55, Gpr63, Gprc5c, Gria4, Grid2, Grin2c, Grm1, Grm4, Hbegf, Hdac8, Heatr5a, Helt, Hepacam, Hes3, Hif3a, Hipk2, Hk2, Homer3,
Hopx, Hsd11b1, Htr1b, Hunk, Dap, Icmt, Il16, Il7, Ints11, Itga3, Itgb1bp1, Itpripl2, Kcnip1, Kcnk1, Kcnn3, Kcnt1, Kdm2b, KIAA1377, Kit, Kitl, Krt27, Krt5, Lats2, Lcat, Lfng,
Lgi4, Lgr4, Lhpp, Lhx1, Lingo3, LOC100507656, Lrch1, Lrig1, Lrp8, Ltbp2, Manba, Mcc, Metrn, Mis18bp1, Mmp24, Mpeg1, Mpzl1, Mrpl9, Msi1, Mtus1, Mybpc1, Myorg, Nat8b-ps, Nek2, Neu4,
Neurod1, Nexn, Nkain4, Noxo1, Npas3, Nr1h4, Nrg3, Ntn1, Nwd1, Odf2, Ogg1, Opn3, Or10c1, Or52i2, Palld, Pappa2, Paqr6, Parp4, Pax6, Pbk, Pcbp4, Pcdhac1, PCDHGB3, Pcdhgc3, Pcp2,
Pcsk6, Pdcl, Pde5a, Pdilt, Pdp2, Pepd, Pex13, Phc2, Pitpnm1, Pkd2l2, Pkp3, Plekhg2, Plxdc1, Pogk, Polr3k, Ppp6r2, Prag1, Prdm16, Prex2, Prkg1, Prss57, Psd2, Ptch1, Ptpn13, Ptpn22,
Ptprm, Ptprr, Ptprz1, Pygl, Qrsl1, Rab33b, Rab43, Rag2, Rdh11, Reln, Rfx4, Rhoc, Rnf19b, Rnh1, Ro60, Rora, Rps6ka1, Rps6ka5, S1pr1, Sec31b, Septin2, Setd4, Slain2, Slc1a6, Slc20a2,
Slc22a4, Slc25a18, Slc35c1, Slc35d1, Slc41a3, Slc46a1, Slc4a4, Slc9a3, SLCO1B3, Smad5, Smarcd2, Snrk, Sox9, Spry3, Stk17b, Strn3, Svil, Syne1, Tacr2, Tex261, Tfcp2l1, Them4, Timp4, Tjp2, Tmem204,
Tmem41a, Tmem47, Tmem64, Tnc, Tril, Trpc3, Tspan11, Tst, Ttll10, Ttll5, Uap1l1, Ucp1, Vim, Wdr38, Wfdc1, Wfdc5, Wiz, Wnt3, Zbtb46, Zdhhc14, Zfp142, Zic1, Zic2, Zkscan14, ZNF14,
ZNF799

Down-regulated or lower (300):
Actl6b, Adck1, Adck5, Adgrg2, Adpgk, Angel2, Ankrd11, Ankrd28, Ap2m1, Apc, Aplp1, Arhgdia, Arhgef1, Arl5a, Arl6ip1, Arnt2, Arpc1a, Arr3, Ascc2, Aspdh, Asphd2, Atg16l2, Atg4a, Atl1, Atmin,
Atxn7l3b, Aurka, Avpi1, AW554918, Bag2, Bbs7, Bcl2l2, Bend5, Bhlha15, Bin1, Bscl2, C10ORF35, C1ORF35, C8ORF37, Cacnb1, Carhsp1, Carm1, Ccdc28a, Ccdc81, Ccdc82, Cd5, Cdh8, Cdk5, Cdkn2c, Cenph,
Cep250, Chga, Cib2, Clta, Cog2, Comt, Coro2a, Cox7a2l, Crtac1, Cryz, Csk, Csnk1e, Csnk1g2, Cspg5, Cstf2, Ctnnbip1, Ctns, Dbnl, Ddhd1, Ddi2, Dhx30, Disp2, Dnajc13, Dnajc21, Dnajc8,
Dnlz, Drc3, Dusp26, Dynll1, Ecel1, Efhd2, Eid3, Eipr1, Enah, Entpd1, Entpd5, Ep400, Epcam, Erbb4, Erh, Erlin1, Ermap, Evi2b, Exosc2, Ezh1, F2, Fabp3, Fads3, Fam110a, FAM205A,
Fam98c, Fbxl2, Fbxo32, Fbxw2, Fdft1, Fdps, Fgl1, Flot2, Fscn2, Ftsj3, Fuca2, G3bp2, Gabra3, Gabrb1, Gabrb3, Gabrg3, Galns, Gga2, Gmfb, Gng11, Gng2, Gpc1, Gstm3, Gusb, Haus1,
Hdac3, Heatr1, Hectd2, Hes5, Hirip3, Homer2, Hook2, Hsd17b13, Htr2a, Imp3, Il18bp, Insyn2a, Jund, Kcnt2, Kcnv2, KIAA0895, KIAA1024L, KIAA1598, Kifc1, Klhdc8a, Klhl21, Lancl2, Leprot, Lime1, Lins1,
Lmo7, Lrp3, Lrrc55, Lta4h, Ltb4r1, Macc1, Mageb16, Map3k11, Matn4, Mc4r, Mcrip2, Mest, Mid1, Mns1, Mgat1, Pfn2, Mrm2, Mtif2, Mtmr6, Mybbp1a, Mycbp2, Myh11, Myh4, Myl6b, Myo1c,
N4bp2l1, Naca, Ndn, Ndufs6, Necab2, Neto1, Nle1, Nme3, Nol12, Nol3, Npc2, Nrp2, Nsun2, Nudc, Nudt15, Nudt16, Nxf1, Nxnl1, Olfm2, Osbpl5, Oscp1, Pafah1b2, Pak3, Patz1, Pcgf6,
Pcyox1, Pde4a, Pdia5, Pfdn2, Phf12, Phf23, Phka2, Pla2g6, Plbd1, Pld3, Pllp, Poglut2, Ppfia3, Ppia, Ppm1e, Prickle2, Prkar1b, Psma7, Psmd4, Rab27b, Rab9, Rabepk, Rabgap1l, Ralbp1, Ralyl,
Rbm19, Reep5, Rexo2, Rgs11, Rgs4, Rgs7, Rimbp2, Riok2, Rnf180, Rpl13a, Rpl23, Rpl35a, Rps15, Rps23, Rps28, Rps6ka4, Rrp7a, Scarb2, Sec61a2, Sgk2, Sh3bp5l, Shoc2, Sirt3, Skp1, Slc1a1,
Slc22a17, Slc25a11, Slc6a7, Slc7a4, Slf1, Smurf1, Snapc1, Ssh3, Sult4a1, Swi5, Syn1, Tbc1d14, Tceal9, Terf1, Thap4, Thbs3, Thoc3, Tkt, Tmem125, Tmem176a, Tmem179, Tor1aip2, Trh, Trim2, Trpc5,
Tsen34, Tspan10, Tspan17, Tsr2, Ttc3, Tuba1b, Tubg2, Txndc5, Uchl1, UGT1A3, Unc45a, Urgcp, Vill, Vps37c, Vps54, Vsnl1, Wdr1, Wdr12, Wdr47, Wnt11, Yipf4, Ylpm1, Zdhhc20, Zfp366, Zswim6

Set: Lobule III
